Organism: Mus musculus
Source: miEAA, miRTarBase mature

microRNAs (10):
mmu-miR-101b-3p, mmu-miR-690, mmu-miR-362-3p, mmu-miR-124-3p, mmu-miR-466i-3p, mmu-miR-101a-3p, mmu-miR-329-3p, mmu-miR-144-3p, mmu-miR-466o-3p, mmu-miR-466m-3p

microRNA set: Cebpa
